# hsa-miR-1306-5p

Organism: Homo sapiens
Source: ENCORI (starBase), predicted sites supported by Argonaute CLIP-seq

Targets (672):
SF1, HLA-C, ERGIC2, SNX18, RCAN1, SELENOS, COL4A1, CERT1, SELENOI, KDM2A, ZNF652, EIF2AK2, PRMT5, TADA2A, RALGAPB, SGSM3, DMTF1, RBPMS2, ZNF503, G3BP2, RAC1, GPRC5A, ZNF37A, NACC2, ZDHHC3,
CNNM4, SIK1, GGCX, FAM199X, DUSP1, ACTR3, SNX14, PPRC1, RMND5A, SASH1, CFD, RBM12, PBRM1, FEN1, BICD2, ZKSCAN8, MSI2, NT5DC3, ARL10, ABI2, ITPKB, TRAM2, KDM7A, SEC63, STK39,
STRAP, SRSF6, NCAPG, USP31, TNRC6B, SLC25A27, ILF3, ST6GAL1, TOR4A, TLCD3B, AC104452.1, IRF2, HIPK1, GATAD2A, AC091551.1, VASH1, UQCC6, DIDO1, EIF4A1, TMED8, PLXNB1, HMGCS1, TRIM56, SPTBN2, UNC13A,
CNTN2, CDKN2AIP, PHYHIP, PAFAH1B2, ELL2, NIPSNAP3A, CPLX2, PCLO, POU2F1, CBX6, KCTD12, LARP4B, ARL6IP5, EIF6, PDGFRB, MED12L, SLC6A6, ZNF106, NCOA7, GOLM2, FLNA, SAE1, FAM20B, KIAA2013, ZBTB6,
SKIDA1, POLE, ENSA, RIMS4, DPP8, SRP19, PTPRB, FZD6, MIDEAS, CYFIP2, PLK1, SV2B, PRKAR2A, NKIRAS2, NKAPD1, MOB1B, SENP3-EIF4A1, RAB5B, PPM1H, MACROH2A1, STARD4, HSD17B4, IFRD1, SEMA6A, NRDC,
RAPGEF6, SMAD4, NHSL3, ZC3H12C, IVD, MCM2, EIF4G1, LRRC59, RRP7A, BAZ2A, ATG9A, ELOVL6, PROM2, AC008575.1, TNPO1, MYT1L, PTAR1, SYNPO2L, NPC1, CCND2, MYH7, SLC66A1, ANKRD52, CYTH2, BCAT1,
VAT1, SLC26A6, TNRC6A, MMGT1, MSL2, BRI3BP, RAP1GAP2, COL4A2, BSCL2, PCSK6, GLTP, TAX1BP3, HOXA11, HOXA5, GOPC, SENP1, FUS, FAM3C, SHC1, ABCB6, MEPCE, NIPA1, SCN2B, NIBAN2, UBXN7,
AVL9, LYPD1, DNAJC11, CCND3, MTURN, NSD2, ARHGEF12, DDX3X, DHX40, PTDSS1, PFAS, COQ9, CGGBP1, GRIA2, TMEM87A, ASB1, ILRUN, SEPTIN2, AZGP1, SCRN1, MANBAL, PRR12, BCL2L2-PABPN1, BCAN, KREMEN1,
THRB, FMNL3, DDIT4, GOLGA3, LONP2, CELSR1, BCL7A, ADPRS, UBFD1, PPP2R5D, MAP4, ULK2, PHF13, SEMA4C, ADCY7, TSC1, ITCH, TMEM38B, UBN2, AL441992.2, EDEM1, PCDH1, RUSC2, SPOUT1, NCAPD3,
XIRP1, AUTS2, ZKSCAN1, TRIM44, CAMK2G, CTSA, PCDH11Y, CBFB, B4GAT1, SLC5A3, SERINC3, PRPF40A, HAPSTR1, CD34, RNF144A, KLHL21, KMT2C, UBE2W, ANKS6, MRFAP1, IER5, SPRED2, URB1, PRDX6, PRX,
BRD4, MCC, SON, SAP18, FBXO34, RREB1, MYO18A, SNF8, DNMT3A, KIFC2, GATAD2B, ETNK2, ASTN1, SH3BP4, CIPC, PEAK1, GGA2, AMT, ACP2, EHF, IVNS1ABP, TGFBR3, LCOR, SYTL2, DOK7,
MSH6, NFAT5, DST, AC093512.2, EEIG1, ARID5B, PCDH11X, RNF40, UBR1, SDC4, RBMS2, HYOU1, TECPR1, OLFM3, LIMK1, MOBP, SLC11A2, RALA, ADAM10, IBA57, PPP5C, FGFR3, QARS1, AGPAT4, UBA52,
GATAD1, SLC17A5, FAM193B, GFOD1, NEBL, ISYNA1, ID4, RAB39B, PGAM5, CBX1, GRINA, UNKL, PRC1, PSMB5, CKB, PHACTR4, POLR3E, DBNL, PIP4K2B, INO80, INSIG1, HERPUD1, PPP1R15B, SYNJ2, AREL1,
TINAGL1, SCD, MIGA2, CEP170B, CAMSAP2, DCAF16, MINK1, GART, PELP1, EHD4, MMP3, UNC119B, RASSF3, RPRD2, OBSL1, PDE4DIP, TTC8, EGLN3, APC, EPM2AIP1, HS6ST1, NRF1, FBRSL1, QKI, SIK2,
GRIA3, GABARAPL1, RAB35, ID3, XPO4, HLA-B, SHTN1, SIRT7, MYBBP1A, GTPBP1, TMEM182, HNRNPA3, AQP1, FBXL19, SLC30A1, PURA, PABPN1, RHOU, ATP2A2, BCL9L, TLE3, ANKRD11, MPZL1, CTDSPL2, ERC1,
PLA2G12A, UBE2R2, PPP1R14C, MTMR9, GSR, TSC22D3, ARFGEF3, NUP50, AGFG2, ZNF589, IPPK, CNOT9, FOXK1, NCS1, TRIM25, RBM3, ETFA, CDC37, ZBED4, JPT2, RERE, INO80E, LIN9, GPR107, CD99L2,
KCTD7, AC068946.2, AGAP3, DCAF10, GOLGA2, CHD3, TUSC2, TGFBR1, VAPB, ZNF827, HNRNPUL2, CYP26B1, HIPK2, PSMD12, SLC39A9, MED29, NR6A1, HNRNPUL2-BSCL2, LIFR, PPARGC1B, MAPK1, COPRS, GOLGA4, ZHX2, SAMTOR,
DGKD, UBE2H, TSC22D1, ALDOA, NOP56, CDR2, RBM12B, PDE1C, AC008695.1, PIAS3, ZNF502, TRMT61A, FBXO41, CUX1, DIRAS2, TFDP2, TMEM167A, DCAF7, SEPTIN8, HYPK, PRPF38A, MUC13, ADM2, GNPDA1, WDR5,
AGO4, PSME3, NEDD8, WDR4, RPL28, THAP5, NSD1, NABP1, TSLIG3A, NPTXR, PSMD13, TMEM64, KCNK6, DGLUCY, HSPD1, DYNC1LI2, NFIC, TRIM65, PTPN11, ATP9A, PDHA1, SLC29A2, ZNF609, ZNF33A, HERC4,
DYNLL2, SPRYD3, CNPY3, NRXN3, CELF1, STC2, DPF2, MDM4, CSNK2A1, SPATS2, LCMT2, COPA, SNRNP70, GNB2, RAB11B, GPRC5B, ZNF711, PARD3, ABLIM1, LONP1, CADPS, SYNM, GADD45A, KMT2D, STK26,
MBOAT2, BRWD1, CBX5, GPR108, USP38, DIAPH1, MAP3K12, TXNIP, HGH1, SH3BP2, S1PR1, KAT6A, BRD8, RAB2B, ZYG11B, CDC50A, HOMEZ, KIF5B, OPA3, C1orf216, RRM1, FNDC3B, GJA1, FGFR1, SAC3D1,
DNAJB2, SMAD3, ERAL1, HMCES, LPP, ATP13A3, IFI44L, TBL1XR1, ERBB2, SLC23A2, SGTB, BTBD7, HNRNPA1, MAP3K9, CENPF, SPTBN1, AGO1, SERF2, CREB3L2, GTF2A1, ZNF276, FAM217B, LUC7L3, KLHDC3, SNX27,
ITPRID2, CTBP1, MAFG, XPC, OXCT1, EFNB1, VPS18, SERINC1, EIF2S2, CLIC4, PEX26, RAB3IP, SLC35D1, ITPR3, MAP4K4, PLXNC1, AC068831.6, DNMT3B, AL022238.3, ZNF207, DOK4, ACTB, PISD, ZNF48, CCND1,
P2RX5-TAX1BP3, RAI14, COL12A1, SMC1A, ARFGEF2, GIT2, OTUD7B, FGF2, SRGAP1, MRPS14, TAF4B, OTULIN, PA2G4, ICOSLG, ALDH1L2, MRPL49, N4BP2, HDDC2, KIF1A, SUGP1, CDKN2B, PTMS, NCAM1, MICAL3, FADS2,
SLC2A1, ATP1A2, TET3, ERRFI1, SOX5, CNOT2, GDI1, UBC, MOB3B, CDV3, GARS1, BCL2L2, FYTTD1, SMIM14, TAOK1, PLEC, NECTIN4, PPIF, SNX5, MTDH, MAPK6, BCL2L13, CTH, SIKE1, RNF157,
H2AJ, TRIM68, BTN2A1, ABCA2, CPEB2, ZC3H7B, TSPAN9, HDGF, FZD3, MIEF2, DSTYK, LEMD2, NES, GABRA4, TIMELESS, WDFY3, ZMPSTE24, CYP1B1, CABLES1, KLF12, RETREG3, EDEM3, KIAA0040, SLC7A1, ELAPOR1,
EFHD2, PPP2R2D, FEM1A, LDB2, PSEN1, P4HB, JOSD1, ZBTB39, MAP1A, ANKLE2, AKIRIN1, TENT4B, ST3GAL1, GIT1, BTAF1, MAP3K20, UQCRC1, MAD2L1BP, SYNJ2BP, ACIN1, NOTCH2, CANX
